# Intraductal Papillary Mucinous Neoplasm

Organism: Homo sapiens
Source: Harmonizome dataset DisGeNET Gene-Disease Associations
Set type: disease
Association: gene-disease associations curated from genetic association studies
Measurement: genetic association by data aggregation from genome-wide association and other genetic association studies

Genes (43):
- AIP (AHR interacting HSP90 co-chaperone)
- ANXA10 (annexin A10)
- AQP4 (aquaporin 4)
- BRAF (B-Raf proto-oncogene, serine/threonine kinase)
- CFTR (CF transmembrane conductance regulator)
- CTNNB1 (catenin beta 1)
- EGFR (epidermal growth factor receptor)
- ERBB2 (erb-b2 receptor tyrosine kinase 2)
- FGF6 (fibroblast growth factor 6)
- GDF15 (growth differentiation factor 15)
- GNAS (GNAS complex locus)
- HHLA2 (HHLA2 member of B7 family)
- IL1B (interleukin 1 beta)
- KRAS (KRas proto-oncogene, GTPase)
- LEP (leptin)
- LMO4 (LIM domain only 4)
- LONP1 (lon peptidase 1, mitochondrial)
- MIA (MIA SH3 domain containing)
- MSH2 (mutS homolog 2)
- MSH6 (mutS homolog 6)
- MSLN (mesothelin)
- MUC1 (mucin 1, cell surface associated)
- MUC2 (mucin 2, oligomeric mucus/gel-forming)
- MUC5AC (mucin 5AC, oligomeric mucus/gel-forming)
- NPTX2 (neuronal pentraxin 2)
- NSD1 (nuclear receptor binding SET domain protein 1)
- PIK3CA (phosphatidylinositol-4,5-bisphosphate 3-kinase catalytic subunit alpha)
- PIM1 (Pim-1 proto-oncogene, serine/threonine kinase)
- POSTN (periostin)
- PPP1R2C (PPP1R2 family member C)
- PTEN (phosphatase and tensin homolog)
- RMC1 (regulator of MON1-CCZ1)
- SETD2 (SET domain containing 2, histone lysine methyltransferase)
- SKIL (SKI like proto-oncogene)
- SMAD4 (SMAD family member 4)
- SMARCA4 (SWI/SNF related BAF chromatin remodeling complex subunit ATPase 4)
- SMUG1 (single-strand-selective monofunctional uracil-DNA glycosylase 1)
- SPINK1 (serine peptidase inhibitor Kazal type 1)
- THBS2 (thrombospondin 2)
- TNF (tumor necrosis factor)
- TP53 (tumor protein p53)
- VEGFA (vascular endothelial growth factor A)
- ZEB1 (zinc finger E-box binding homeobox 1)

Link: https://www.disgenet.org/browser/0/1/0/C3160815
